HCC2279
Homo sapiens, Harmonizome dataset CCLE Cell Line Gene Expression Profiles

cell line derived from lung (Cancer Cell Line Encyclopedia)

Set type: cell line
Association: gene-cell line associations by differential expression of gene across cell lines
Measurement: gene expression by microarray

High expression (336):
EVC, MSH4, CCT5, BCL10, SNX8, SPATS2L, CCDC127, UBE2K, APBA3, FBXO32, CLPTM1L, GNA12, MRPL36, C8orf33, ICE1, COMMD5, KIF25, SPTLC3, ZFP41, STUB1, FAM133A, SLC35E1, MAF1, HSF1, AP3D1,
ATPSCKMT, ABHD8, KCTD5, CST2, LHCGR, FZR1, EEF1D, LAMA3, PIP5K1C, ZNF576, RAB11FIP3, ARHGEF18, DDX47, FBXL18, ANKRD29, STK11, GALNT10, C1orf52, SHARPIN, CCT6A, RANBP3, BRD9, RNF135, STX4, FAM53A,
FAM234A, POP1, DAP, GUF1, RPL8, LMAN2L, BFAR, ADCY9, NDUFS6, NCLN, EXOC3, C16orf89, PDCD6, PCDH7, STAT3, PHF14, SLC30A6, ZNF585B, USP5, PRKCA, DNAJB1, PLEC, C12orf60, RAB11FIP5, BCR,
RASL11A, ADGRE5, TRIO, LAYN, ANKRD1, LY6S-AS1, MAEA, PLXNA1, PMM2, LAMP2, TBC1D9, WIPI2, GNA11, WFS1, MXD4, SH3GLB1, KPNA1, TGOLN2, DPP9, DST, NUDCD3, DGCR2, MAN2B2, ZNF229, NIPA1,
NBR1, ATG2A, LINC02145, PUF60, LACTB, SCRIB, POLR2K, CDC34, ZNF251, STAMBP, CD163L1, LRP6, NAA60, TNS3, LY6K, RBKS, CTBS, SLC12A7, SH3D19, SP140L, UBE2B, IQCK, NXPH2, PLA2G1B, NAP1L3,
NPRL3, CYB5R1, PIGG, PGF, PLA2G4C, ALG1, ZMIZ2, PSMD14, SLAIN2, PTK2, ZNF7, FOSL2, FAM32A, CHMP6, NCEH1, CREBBP, HNMT, C8orf82, SLC52A2, ISM1, PRKAR1B, MTRR, TMEM164, CBX6, NOL6,
ATXN10, CHST3, ZNF707, FKBP7, PARP10, ORC3, PKN1, FOXK1, LUC7L, APBB2, CHM, FOXL2, GLDN, EBAG9, OCIAD1, EXOSC5, IDS, TNIP2, CST4, GLIS2, RRH, SHISA3, TBC1D22A, TMEM184C, APOL3,
DAGLB, SDF2, ALKBH6, NFE2L3, ATP6V0D2, MTF1, ZNF155, MRPS12, GUCY1A2, GCNT2, CYC1, KXD1, GRINA, TRIM50, ART4, SBNO2, GPRC5B, ZFYVE28, EPHX4, SMIM10, EXT1, VPS35L, NPLOC4, CSF1, SLC28A3,
STX18, ANKRD13C, TRAFD1, MMRN2, GRB10, RHPN1-AS1, CST1, GLYR1, KHDC1, CLIC2, NF2, UBALD1, FBXW11, PKIG, SIK2, PDE6B, DCHS2, EXOC3-AS1, PLEKHA3, CATSPER1, EVI2A, CLEC16A, NAGPA, FBXO27, CYP39A1,
GPR83, EFCAB14, PVT1, MSN, RNF4, ARHGAP35, ZMPSTE24, POP4, PRPS1, LINC00619, UST, RAB23, PIK3R2, WDR24, PYCR3, PPP4R1, MAP3K14, MEGF8, ILRUN, LPCAT1, TMEM171, NDST1, AKAP14, YWHAZ, SELENOF,
UBE2D4, ROR1, CZIB, FAM220A, JCAD, PDE5A, EXOSC4, PKP4, PRCP, LETM1, NAA30, LIPH, MOSPD1, GPR39, SH3RF3, WBP1L, FBLN1, MEX3D, REPS2, SLC35F5, C1QTNF12, AXIN1, CREBL2, PTPN1, CD99L2,
LOC100129361, CMKLR2, PLEKHB2, AKIRIN1, LANCL2, HFE, CEMIP, CDC50A, IL13RA1, CEP19, ANKRD46, NUDT19, ATG4C, ZNF597, ARHGAP10, GORASP2, UQCC4, SUSD5, ATP10D, HEXIM1, TSR3, SPSB2, NECAB1, PANX1, PSMC4,
LRP12, PSMD8, EMC2, MGRN1, HECTD3, BORCS5, TMEM127, RANGAP1, GDE1, DOCK5, ZFTRAF1, LOC646214, BTN3A3, NUDCD1, VASN, DSTNP2, GTF2B, ADGRF5, PGAP6, ATP2C1, DEDD2, C19orf12, MTLN, CBLN3, TMEM33,
LRRC41, PTPRG, EIF3B, ARHGAP42, TMEM156, ZNF846, TAX1BP1, MED10, SLC9A9, METTL8, USP40

Low expression (495):
N4BP2L2, LETMD1, LAMTOR4, ATP5MF, ZNF394, MTNR1A, DDHD2, HOTTIP, ASB11, DMTF1, MLLT10, GPR31, CCDC171, SIAH1, RBM17, FIS1, KRIT1, RBL2, SLC14A1, LRFN5, IDI1, PILRB, ACAD10, TAF6, RPL22,
LYPLA1, ZNF589, IGF1, GBA2, BUD23, INTS14, NOL9, JMJD7, CCDC13, IFNA1, TRAPPC14, ZSWIM8, NR4A3, TSFM, NRXN2, OLAH, BUD31, ZFAND1, MARCHF11, ADAM33, DXO, ERC2-IT1, CLEC3A, RPS20, ADPRM,
WRAP73, TMEM60, CNPY2, LINC00304, AKAP9, UTF1, CHIT1, DCTN6, RAG1, CAMTA1, SLCO2B1, CES4A, NDST2, SRCIN1, RIBC1, SPATS2, LINC01550, GATAD1, PARP16, LOC100507217, FBXO10, FANCG, SLC25A40, STAG3L4, STEAP4,
CYP3A7, UPF2, TMEM80, COL1A2, ZSCAN21, TACR3, TAF3, SAA3P, SNORD8, DCTN3, NAE1, CDK5RAP2, SELENOH, CEP83, LOC100506548, ABCA9, NIT1, ALDH1L1, BBS2, SFTPC, LOC100499194, CHD9, SLCO1B3, TRIL, DCLRE1C,
DMTN, SNHG12, ANKRD26, SH2B2, PDAP1, GIGYF1, ODF4, ARMC1, UBE2V2, KLF15, CCNG1, FCRL5, DUOX2, VPS35, SLC27A5, CHRD, PIK3CD-AS1, CPSF4, APOM, PROX1, EYA3, PSME3IP1, FLVCR1, UBAP2, ZNHIT1,
MAP4K1, BAZ1B, SRSF4, SPMIP3, ZNF33A, RBM48, AIPL1, IDI2, RSRP1, MYOG, OGFOD1, AP3M1, ZNF513, TLR7, PCM1, TBX5, SNX16, MCHR1, SYT13, PDE6C, GJB6, LINC01561, VPS72, BRD7, ZNF767P,
DYNLT2, MCM7, VPS9D1, ZFP1, PAN2, TREM1, TMEM242, PARK7, DEDD, PROCA1, LRTOMT, RSRC2, B3GALT2, COPS6, SHPK, ADAM29, MYLK3, MRPS28, GPR55, MEPCE, LRRN3, NARS1, SLTM, ZNF678, ZBTB8B,
ING3, MIR17HG, ZNF800, GNB2, LOC150051, NEU4, ERP44, AP4M1, LINC01618, RSBN1L, POP5, FLJ37201, SECISBP2, MEFV, GLRA2, TPM3, TMIGD2, SNORA61, KIN, MYO3B, FUT2BP, RPS6, ZNF580, GPR153, PCDHB9,
ADAMTSL2, CLASRP, PDE7A, FDFT1, SPIDR, LSAMP-AS1, DEFB1, ZNF3, TMEM268, DBF4, LINC00161, ZCCHC7, LINC00593, PARD6G, POGZ, DYM, ZNF831, ROBO2, LRRC36, CHD1L, KCNH6, PPM1M, CROCCP2, ANGPT2, EXOC4,
STAB1, UBXN2B, COQ5, DLEU2, C18ORF21, TRPV3, KCNIP2, NPC1L1, GNRH1, MPL, MAGEB4, NUDT10, HAUS6, LOC100507006, CDH19, RXFP3, LOC100294362, ATP5MC1, STARD6, CROCCP3, CNTLN, C1orf174, PSIP1, IQCC, ZFYVE27,
BPIFB1, STX17, CPA1, ZDHHC21, GATC, TPR, SPRYD3, ZBTB48, UBE2R2, ADH1B, EBF2, NUDT21, ZNF24, CCDC63, WRN, ZNF398, TTLL5, PXMP2, CNOT1, ASH2L, KRTCAP2, CENPH, GALT, CLTA, S100B,
CRYBB1, ITIH3, LOC100130815, SEMA4G, ZC3H11A, EZH1, INE1, RAG2, RNF38, RPGR, CHST10, SULT2A1, DNAJC21, GJC2, SCARNA2, RBM20, IDI2-AS1, ADGRF2P, POP7, ACVR1B, IQSEC3, MYH2, H19, DPM1, FANCI,
MYOD1, LOC221122, TMED6, RSKR, ENGASE, CLK2, LACRT, AGAP2, FBXO39, PMS2P1, SLC22A2, PMPCB, CLNK, CD163, ADAMTS9-AS2, CDC23, CYP3A5, SETD1B, GIPR, FAAP20, PAPPA, RET, LINC00342, FREM3, XPC,
SYTL5, CSNK2A2, CYLC2, PRPF18, PGAP2, ORC6, ANKRD30A, DNPH1, HDHD2, TEX19, LOC100133461, ZNF236, SGSM1, DET1, LINC00317, N4BP1, TMEM105, LINC00466, KCNA6, REEP2, CHRNB2, PPOX, BLZF1, SEC31B, NFATC4,
FUBP1, NRIP2, LINC00515, CACNB2, PPP1R35, LINC00421, KCTD7, KLK15, PAX3, ZFP62, WDR33, LINC01555, NUP93, CFAP119, WNT9B, IGLV4-60, REG3G, TAL1, KLHL3, TBX6, EPB42, CFAP69, DMAC1, C4orf17, TOP2B,
TSHZ2, SMARCC2, GNAO1-AS1, TRIML1, FNBP4, CELF1, CCDC136, CA13, ZKSCAN1, RASGRP2, CACNA1A, MAK16, PEX10, CDC42SE1, MVK, LOC283731, SVEP1, LINC00485, GSG1L, FBH1, GPR65, WEE1, NPHS1, FOXD1, FCRL2,
PTAFR, SETDB1, LMBR1L, EPHB1, ELAVL3, INSL6, AKAP3, CHRNA3, MZB1, PINX1, CACNA1C, SLC30A2, HGF, CSDC2, PPFIA3, ARK2N, ADAMTS19, PASK, MYT1L, CDH26, MAPK10, CSTF3, TTTY11, PLA2G3, ACMSD,
MYADML2, ALOX12P2, MDS2, MMAB, POLR2C, H2BC1, CCDC102B, ANP32CP, ZBTB16, RNF138, SLC4A5, CDCA2, SNHG32, TOX3, GJA5, ELF2, LOC100128361, ZNF18, LGI4, ZNF594, CARMIL2, GPT2, MON2, CSF3, ADGRG5,
TATDN3, PIGC, SRRM1, SSX3, KCND3, OR10A4, CBFB, AGBL5, GARIN6, GNG13, SCML4, LEAP2, CFAP221, B3GALT5-AS1, ANKIB1, LOC729164, CCNL1, PI16, ARID2, SPTBN4, NSD3, IL36RN, KDM4C, SSTR4, ZCRB1,
MYF6, NTNG2, RD3, ABITRAM, TMEM151B, RTEL1-TNFRSF6B, CA14, KRTAP1-1, PANX3, CCN6, MST1, GABARAPL2, ODR4, PANK4, SPEG, APC2, RAB25, PIP5K1A, FAIM2, GPR22
